SKMEL2_SKIN
Homo sapiens, Harmonizome dataset CCLE Cell Line Proteomics

Melanoma cell line (Cancer Cell Line Encyclopedia)

Link: https://depmap.org/portal/cell_line/SKMEL2_SKIN
Set type: cell line
Association: gene-cell line associations by differential expression of genes across cell lines
Measurement: protein expression by mass spectrometry

Genes (324):
BAK1, THAP11, LZTR1, ZNF462, ZNHIT2, PUS10, TUBAL3, RAB27B, CUEDC1, MACROD1, EVPL, CPNE7, MARF1, PDLIM4, SLC20A2, DNMT3B, MIB2, GDPD1, SPTBN1, FDX2, RAB3IL1, ZZZ3, KDM5C, SLC38A2, MCRS1,
GOLPH3, GBA2, HEBP2, CCDC106, PEX26, ARHGAP31, OSBPL6, SLC27A2, SHC1, ITGB8, CCDC8, ARL13B, GPATCH1, CLUH, ACTR1B, ZFP36L1, MAP3K20, LPCAT1, COPB1, SEC23A, EXOC4, MLLT11, TIMM17A, PAN2, ABCF2,
ARHGAP25, ZC3H15, SMARCD3, RAP1A, HEATR6, MRM3, SLC29A2, SYF2, NADK2, HOMEZ, GDPD3, RCHY1, DOLK, YARS1, KMT2C, CEP78, SLC12A5, CRADD, HSPE1, SEL1L, PGM5, APEH, MOB3A, STAMBPL1, PHF12,
WLS, BANF1, CYFIP1, SYNPO, MRPS11, DMXL2, KLHL11, MUC5B, HSH2D, FCHO2, TTYH3, DSC2, GRPEL1, KIF1B, RFXANK, THTPA, DST, NCOA3, UGT8, IFT27, MRNIP, DPY19L3, TSR2, NPAT, CYB561,
TIMP1, SART3, GNAS, RGP1, TBC1D1, HTT, SUV39H2, CBR1, MRPL44, JADE1, PHF8, TMPPE, TRAPPC4, CDCP1, MRPL53, RPS25, OSBPL10, RPUSD4, RBBP5, NDUFV1, CDH2, PREX1, BORCS8, RAB35, FKBP4,
AFG1L, GPN2, ASF1A, KLC1, COMMD8, RAB20, PVR, KBTBD4, RAB1B, UBXN4, FLNB, CLNS1A, TAF6, PLXNB3, ARF4, GLG1, LAGE3, MAP3K1, NACA4P, KCMF1, KIF5B, TTC21B, OXLD1, CPOX, CAPN15,
DHX32, KRT79, UEVLD, CACNA2D1, NHSL1, DHCR24, TMED10, LSM14B, UBE2F, BACC1, PPM1G, COQ9, ENTPD6, NKIRAS2, SLC25A5, PARP14, CD2BP2, PLEKHB2, ATXN2L, GCC2, E4F1, SEPHS1, PRKD2, ALDH3B1, CRK,
YES1, CYB5R3, AMOTL2, CDKN2A, LIMA1, TTPAL, TRIM29, MLST8, TUBB6, RNH1, TNFRSF1A, POLE3, ADGRG6, SIGMAR1, FUBP3, TWSG1, HDHD3, SEPTIN2, ATRX, RIMOC1, ARHGDIA, ISCA2, HADHB, INTS4, COMMD9,
RBM7, NFU1, RNF2, DNASE2, CKAP2L, HLA-E, PALM2AKAP2, GSTP1, FDXR, TEAD4, SETMAR, EIF4ENIF1, GTF2E1, MTMR9, RPS10P5, PDS5B, CHUK, PPFIA3, SON, GMIP, MRPL20, NUDT21, LIN28B, HPSE, ABLIM1,
PPP1R7, USP48, ACTR1A, PGRMC1, PUS7L, TRAK2, SEPTIN6, BORCS5, SRP68, SYPL1, DSG3, TMEM98, SRP54, CCDC186, POLR1B, SUMO3, ERI3, SLC3A2, HECA, ANKRD52, TSSC4, ANO1, HDAC9, UTP4, LSM6,
ELL2, PABPC1, GOLGA4, POLA2, QNG1, NOCT, PEX14, PCK2, ITGAV, KRT4, HSCB, LTBP2, WIZ, TSLIG3B, GNG2, MBOAT2, HLA-DPA1, NDUFA10, KIF15, FAS, STARD10, MAP7D3, EPS8L2, UBA52, PDP1,
ENO3, PSTPIP2, DDA1, DSE, JAM3, MANBAL, LYRM4, STK26, SLC25A19, OMA1, FABP5, SNX11, JARID2, PPFIBP1, RGN, RNF214, HDAC1, RYBP, SMIM13, MSH6, NCK2, KDELR3, BCR, ZHX2, PPP3CC,
PRKAR2A, RAB4B, SVBP, SLC2A6, NBAS, ZNF654, GPX3, RAB6A, SLC19A1, FBRS, RAB4A, RAB34, ABCC3, NUDT19, STON2, SMARCA1, NAAA, NDUFB7, COL6A1, CDV3, HSD17B11, PHRF1, INTS13, DHRS1
